Organism: Homo sapiens
Source: ENCORI (starBase), predicted sites supported by Argonaute CLIP-seq

Targets (2585):
A2M, AAMP, AASDHPPT, ABCA1, ABCA5, ABCC4, ABCC5, ABCD2, ABCD3, ABCG2, ABHD10, ABHD13, ABHD2, ABI2, ABI3BP, ABLIM1, ABTB2, AC004223.3, AC004593.2, AC008695.1, AC015813.2, AC018523.2, AC068547.1, AC118553.2, AC244197.3,
ACADSB, ACAP2, ACBD3, ACBD5, ACLY, ACOX1, ACP1, ACSL3, ACTG1, ACTL6A, ACTR3, ACVR2A, ACVR2B, ADAM10, ADAM19, ADAMTS9, ADAT2, ADCY2, ADD1, ADD3, ADGRF5, ADGRG1, ADGRL2, ADH5, ADIPOR2,
ADM, ADNP, ADRB2, AEBP2, AFAP1, AFDN, AFF1, AFF3, AFF4, AGFG1, AGO1, AGO3, AGPAT3, AGPAT5, AGPS, AHCTF1, AHCYL1, AHDC1, AHI1, AHR, AIFM2, AK3, AK4, AK9, AKAP10,
AKAP11, AKAP12, AKAP13, AKAP8, AKAP9, AKIRIN1, AKNA, AKT3, AKTIP, AL096711.2, AL135905.2, AL445524.2, ALDH18A1, ALDH1A3, ALDH1L2, ALDH2, ALG10, ALG10B, ALG11, ALG13, ALG2, ALG8, AMD1, AMMECR1, AMOTL1,
AMOTL2, ANAPC13, ANK3, ANKRD1, ANKRD11, ANKRD12, ANKRD13A, ANKRD17, ANKRD46, ANKRD49, ANKRD50, ANKRD52, ANKS1B, ANLN, ANP32E, ANTXR1, ANTXR2, ANXA5, AP001273.2, AP1AR, AP1G1, AP2A1, AP2B1, AP3D1, AP3M1,
AP3S1, APAF1, APC, API5, APLP2, APOOL, APP, APPBP2, ARAP2, ARCN1, ARF1, ARF4, ARF6, ARFGEF2, ARFGEF3, ARGLU1, ARHGAP12, ARHGAP20, ARHGAP21, ARHGAP24, ARHGAP29, ARHGAP35, ARHGAP5, ARHGAP8, ARHGEF10,
ARHGEF18, ARHGEF3, ARHGEF7, ARID1A, ARID2, ARID4A, ARID4B, ARID5B, ARIH1, ARK2N, ARL1, ARL2BP, ARL5A, ARL5B, ARL6IP6, ARL8B, ARLN, ARMC8, ARMCX2, ARMCX3, ARNT2, ARPC5, ARPP19, ARRDC3, ARRDC4,
ARSB, ART3, ASAH1, ASAP1, ASAP2, ASB13, ASF1B, ASNSD1, ASPH, ASTN1, ASXL1, ATAD1, ATAD2, ATAD2B, ATE1, ATF1, ATF2, ATF7IP, ATG12, ATG2B, ATL2, ATP11B, ATP13A3, ATP1A3, ATP1B1,
ATP1B3, ATP2A2, ATP2B2, ATP2B4, ATP2C1, ATP5MJ, ATP5PD, ATP6AP2, ATP6V1A, ATP6V1C1, ATP6V1H, ATP8A2, ATP8B1, ATRX, ATXN1, ATXN1L, ATXN3, AUH, AURKB, AUTS2, AVL9, AXL, AZIN1, B3GNT2, B3GNT5,
B4GALT3, B4GALT5, B4GALT6, BACE2, BACH1, BAG1, BASP1, BAZ1B, BAZ2A, BAZ2B, BBC3, BCAP29, BCAT1, BCL2L11, BCL2L2, BCL6, BCLAF3, BCOR, BCORL1, BDNF, BEND4, BET1L, BHLHE40, BICD1, BICRAL,
BIRC5, BIRC6, BKGD, BLOC1S5-TXNDC5, BLOC1S6, BLTP1, BMAL1, BMAL2, BMI1, BMP2, BMPR1B, BMPR2, BNC1, BNIP2, BNIP3, BNIP3L, BOD1L1, BPNT2, BPTF, BRD1, BRD7, BRIX1, BRMS1L, BRPF3, BRWD1,
BRWD3, BTBD1, BTBD3, BTBD7, BTF3L4, BTG1, BTG2, C10orf88, C11orf58, C17orf75, C1D, C1GALT1C1, C1orf115, C1orf198, C1orf216, C1orf35, C1QBP, C21orf91, C2CD2, C2orf69, C5orf24, C6orf62, C9orf40, CA10, CAB39,
CABLES1, CACNA2D1, CACUL1, CADM1, CALCRL, CALD1, CALM1, CALM2, CALU, CAMLG, CAMSAP2, CAMTA1, CAND1, CANX, CAPN2, CAPN7, CAPRIN1, CAPZA1, CAPZA2, CARD8, CARF, CARNMT1, CASC3, CASD1, CASP3,
CAVIN2, CBFB, CBL, CBLN4, CBX2, CBX5, CCDC117, CCDC126, CCDC186, CCDC43, CCDC47, CCDC50, CCDC82, CCDC85A, CCK, CCL7, CCNA2, CCND1, CCND2, CCNL1, CCNT1, CCNT2, CCNY, CCNYL1, CCPG1,
CCSAP, CCSER2, CCT4, CCT8, CD200R1, CD2AP, CD40, CD44, CD46, CD47, CD59, CD69, CDC14A, CDC42, CDC42BPA, CDC42SE2, CDC6, CDC73, CDCA7L, CDH13, CDH20, CDK12, CDK17, CDK19, CDK2AP1,
CDK5R1, CDK6, CDKL2, CDKN2AIP, CDKN3, CDR2, CDS1, CDYL2, CEBPA, CEBPB, CEBPD, CELF1, CELF2, CEMIP, CEMIP2, CENPC, CENPK, CENPN, CEP120, CEP170, CEP192, CEP350, CEP76, CEP85L, CEP97,
CERS6, CETN3, CFAP97, CFL2, CGGBP1, CGN, CHAF1B, CHAMP1, CHD1, CHD2, CHD9, CHIC2, CHL1, CHML, CHMP3, CHN2, CHORDC1, CHP1, CHRAC1, CIRBP, CISD1, CISD2, CKAP4, CKAP5, CKS1B,
CKS2, CLASP2, CLCC1, CLCF1, CLCN3, CLCN6, CLDN1, CLDN11, CLDN12, CLDND1, CLIC4, CLIP1, CLIP3, CLK4, CLN6, CLOCK, CLPX, CLUH, CMPK1, CMTM4, CMTR2, CNBP, CNEP1R1, CNIH1, CNN3,
CNOT1, CNOT12, CNOT2, CNOT6, CNOT6L, CNOT7, CNOT8, CNR1, CNST, CNTN1, COIL, COL12A1, COL13A1, COL1A1, COL1A2, COL3A1, COL4A1, COL5A1, COL5A2, COL8A1, COMMD2, COPB1, COPS7A, CORO1C, COX6A1,
CPD, CPEB2, CPEB3, CPEB4, CPNE1, CPNE3, CPPED1, CPSF2, CPSF6, CPSF7, CREB1, CREB3L2, CREBBP, CREBL2, CREBRF, CREBZF, CREM, CRIM1, CRK, CRKL, CRLF3, CRTC3, CRYZ, CSDE1, CSNK1D,
CSNK1G1, CSNK1G3, CSNK2A1, CSPP1, CSRNP3, CSTF3, CTBP1, CTCF, CTDSP2, CTDSPL2, CTNNA1, CTNNA2, CTNNB1, CTR9, CTSS, CTSZ, CTTN, CTU2, CUL1, CUL2, CUL5, CXCL11, CXCL12, CXCL8, CXorf38,
CYB561, CYB5D1, CYBB, CYP1B1, DAAM1, DAG1, DARS1, DAZAP2, DBN1, DCAF10, DCAF12, DCAF17, DCAF6, DCAF7, DCBLD2, DCLRE1B, DCP2, DCPH1, DCTD, DCTN3, DCTN4, DCUN1D3, DCUN1D4, DDIT4, DDX19A,
DDX39A, DDX3X, DDX42, DDX52, DDX6, DEGS1, DEK, DENND11, DENND4A, DENND4B, DENND4C, DENND5B, DENND6A, DERL1, DESI2, DGKD, DGKH, DHX33, DHX40, DHX9, DIAPH1, DICER1, DIMT1, DIO2, DIP2B,
DIP2C, DIPK2A, DIS3L2, DKK3, DLC1, DLG1, DLG5, DLL4, DLST, DMD, DMTF1, DMXL1, DMXL2, DNAJB14, DNAJB9, DNAJC10, DNAJC14, DNAJC16, DNAJC19, DNAJC21, DNM3, DOCK1, DOCK10, DOCK4, DONSON,
DOP1A, DPM1, DPP8, DPY19L1, DPY19L3, DPYD, DR1, DRAM1, DRG1, DSG2, DSP, DSTN, DSTYK, DTNA, DTX3L, DUS4L-BCAP29, DUSP1, DUSP3, DUSP6, DUT, DYNC1LI2, DYNLL1, DYRK1A, DYRK2, DYRK3,
E2F2, E2F3, E2F7, E2F8, EAF1, EBF1, ECT2, EDEM3, EDIL3, EEA1, EEF2K, EEIG1, EEIG2, EFCAB14, EFHD1, EFNA5, EFNB2, EFR3A, EGLN1, EGR1, EHF, EI24, EIF1, EIF1AD, EIF1AX,
EIF1B, EIF2AK1, EIF2AK2, EIF2S1, EIF2S2, EIF4A1, EIF4A2, EIF4E, EIF4E3, EIF4ENIF1, EIF4G2, EIF4G3, EIF5, ELAVL1, ELK3, ELK4, ELL2, ELMOD1, ELMOD2, ELOVL7, EMC8, EMILIN2, EML1, EMSY, ENPP4,
ENPP5, ENSA, ENY2, EP400, EPB41, EPB41L1, EPB41L2, EPB41L5, EPC1, EPC2, EPDR1, EPG5, EPHA3, EPHA5, EPHB4, EPM2AIP1, EPS8, ERAP1, ERBIN, EREG, ERH, ERI1, ERLIN1, ERO1A, ESAM,
ESRP2, ESRRG, ETF1, ETNK1, ETS1, ETS2, EVX2, EWSR1, EXOC2, EXOC8, F2RL1, F3, FAABTP, FADD, FAM107B, FAM110C, FAM117A, FAM168A, FAM168B, FAM171A1, FAM171B, FAM199X, FAM20C, FAM217B, FAM234B,
FAM241A, FAM3C, FAR1, FARSA, FBXL12, FBXL3, FBXO21, FBXO28, FBXO33, FBXO34, FBXO45, FBXO5, FCF1, FCHO2, FCHSD2, FECH, FEM1C, FERMT2, FEZ2, FGD6, FGF12, FGF13, FGF2, FGFR1OP2, FGFR2,
FHIP2A, FHL2, FIGN, FILIP1, FILIP1L, FKBP1A, FLNB, FLRT3, FLVCR1, FMNL2, FMR1, FNBP1, FNBP1L, FNBP4, FNDC3A, FNDC3B, FNIP1, FNTA, FOSL2, FOXA1, FOXF1, FOXF2, FOXG1, FOXJ3, FOXK1,
FOXK2, FOXN2, FOXO1, FOXO3, FRMD4B, FRMD6, FRMD8, FRS2, FRYL, FSCN1, FSD1L, FSTL1, FUBP3, FUT9, FXR1, FYB1, FYCO1, FYRD1, FYTTD1, FZD3, FZD4, FZD5, FZD6, G2E3, G3BP1,
G3BP2, GABARAPL1, GABPB1, GABPB2, GABRA4, GAD1, GALC, GALNT2, GALNT4, GALNT7, GANAB, GAPDH, GAPVD1, GART, GAS1, GATA3, GCA, GCLM, GDA, GDF11, GDI2, GDPD1, GET1, GFM1, GFOD1,
GFPT1, GFRA1, GID4, GID8, GIGYF2, GINS1, GIPC1, GIT1, GJC1, GK, GLCE, GLOD4, GLRA3, GLRB, GLS, GLUD1, GMCL1, GMEB2, GMFB, GNA11, GNA13, GNAI1, GNAQ, GNB1, GNB4,
GNE, GNG12, GNL3L, GNPNAT1, GNS, GOLGA1, GOLGA2, GOLGA4, GOLGA8A, GOLGA8B, GOLIM4, GOLM1, GOLM2, GOLPH3, GORASP2, GOSR1, GPAT3, GPATCH8, GPBP1L1, GPC1, GPCPD1, GPD2, GPM6A, GPN3, GPR137B,
GPR176, GPR37, GPRC5A, GRB10, GRHL1, GRIA2, GRIA3, GRK3, GRM1, GRM3, GRPEL1, GRPEL2, GSE1, GSK3B, GTF2A1, GTF2E1, GTF3C4, GUCD1, GXYLT1, H2AZ2, HACD2, HACE1, HAT1, HAUS3, HBEGF,
HBP1, HCFC2, HDDC2, HDGFL2, HDGFL3, HDHD5, HEATR5A, HEATR5B, HEBP1, HECTD1, HECTD4, HEG1, HELLS, HELZ, HES1, HEY1, HHIP, HIC1, HIC2, HIGD2A, HIP1, HIPK1, HIPK2, HIPK3, HIVEP1,
HIVEP2, HLTF, HM13, HMBOX1, HMGB2, HMGCR, HMGCS1, HMGXB4, HMMR, HNRNPA2B1, HNRNPA3, HNRNPAB, HNRNPD, HNRNPDL, HNRNPH1, HNRNPH2, HNRNPH3, HNRNPK, HNRNPLL, HNRNPM, HNRNPR, HNRNPU, HNRNPUL1, HOMER2, HOOK1,
HOOK3, HOXA10, HOXA13, HOXA9, HOXC4, HOXD9, HP1BP3, HS2ST1, HSD17B11, HSDL1, HSF1, HSP90AB1, HSP90B1, HSPA13, HSPB8, HSPD1, HTR2A, HYCC1, HYCC2, IBA57, ICE1, ICE2, ID1, ID2, ID4,
IDH1, IDI1, IDS, IER2, IER5, IFIT1, IFNAR1, IFNAR2, IGF1R, IGF2R, IGFBP1, IGSF3, IKZF2, IL15RA, IL1R1, IL1RAP, IL20, IL24, ILRUN, INHBA, INHBE, INO80D, INPP5F, INSIG1, INSIG2,
INSR, INTS6, IPMK, IPO7, IPO8, IQGAP1, IQSEC1, IRAK1, IREB2, IRF2, IRF2BP2, IRF2BPL, IRF4, IRGQ, IRS2, IRX2, IST1, ITCH, ITFG1, ITGA2, ITGA3, ITGA8, ITGAV, ITGB8, ITM2A,
ITM2B, ITM2C, ITPKB, ITPR1, ITPRID2, ITPRIP, ITPRIPL2, ITSN1, IVNS1ABP, JAG1, JAG2, JAK2, JCAD, JMJD1C, JPT2, JTB, JUNB, KANK1, KAT6A, KAT6B, KATNAL1, KATNBL1, KBTBD11-OT1, KBTBD2, KBTBD6,
KCNE4, KCTD10, KCTD12, KCTD3, KCTD5, KDELR3, KDM1B, KDM2B, KDM5A, KDM5B, KDM6A, KDM6B, KDM7A, KDR, KHDC4, KHDRBS1, KHNYN, KHSRP, KIAA0408, KIAA0513, KIAA1217, KIDINS220, KIF11, KIF14, KIF1B,
KIF20A, KIF21A, KIF22, KIF3A, KIF3B, KIF5B, KIF5C, KIN, KLF10, KLF12, KLF2, KLF3, KLF4, KLF5, KLF6, KLF7, KLF9, KLHDC1, KLHDC2, KLHL15, KLHL2, KLHL20, KLHL24, KLHL28, KLHL42,
KLHL8, KLHL9, KMT2A, KMT2C, KMT2D, KMT2E, KMT5B, KPNA1, KPNA3, KPNA5, KPNA6, KPNB1, KRABD5, KRAS, KTN1, LAMA4, LAMB1, LAMP2, LAMTOR3, LAMTOR5, LAPTM4A, LAPTM4B, LARGE1, LARGE2, LARP1,
LARP1B, LARP4, LARP4B, LATS1, LATS2, LBH, LBR, LCLAT1, LCOR, LDLR, LEMD3, LEPR, LEPROT, LEPROTL1, LGI3, LGMN, LGR4, LHFPL2, LHFPL6, LIFR, LIG4, LIMA1, LIMS1, LIN28A, LIN28B,
LIN54, LIN7C, LIPG, LMBR1, LMBRD1, LMLN, LMO3, LMO4, LMO7, LMOD2, LNPEP, LNPK, LONP2, LONRF2, LPCAT1, LPGAT1, LPP, LRATD2, LRIF1, LRP12, LRP2, LRP6, LRPPRC, LRRC1, LRRC40,
LRRC57, LRRC58, LRRC59, LRRC7, LRRC8B, LRRTM3, LSM14A, LSM14B, LSM7, LTBP2, LUC7L2, LURAP1L, LUZP1, LYPD3, LYSMD3, LZTS2, MACIR, MAF, MAFB, MAFG, MAGEE1, MAGEF1, MAGEH1, MAGT1, MALT1,
MAMDC2, MAML2, MAN1A1, MAN1A2, MAN2A1, MAP1A, MAP2, MAP2K1, MAP2K4, MAP3K1, MAP3K2, MAP3K20, MAP3K3, MAP3K7, MAP4, MAP4K3, MAP4K4, MAP9, MAPK1, MAPK14, MAPK9, MAPKAPK2, MAPKAPK5, MAPRE1, MARCHF5,
MARCHF6, MARCKS, MARK1, MAST4, MAT2A, MAT2B, MAU2, MBNL1, MBNL2, MBP, MBTD1, MCC, MCL1, MCM3, MDM2, MEAF6, MEAK7, MECP2, MED12L, MED13, MED13L, MED14, MED17, MED21, MED6,
MED7, MEF2A, MEF2C, MEF2D, MEGF9, MEIS2, MET, METAP2, MEX3C, MEX3D, MFF, MFSD1, MGA, MGAT2, MGAT4A, MGAT4B, MIB1, MICOS10, MICU3, MID1IP1, MIER1, MIER3, MINDY2, MITF, MKLN1,
MKNK2, MLEC, MLLT10, MLLT6, MMADHC, MMD, MMGT1, MMP16, MMP2, MN1, MNT, MNX1, MOB1B, MOB3B, MOB4, MORC3, MORF4L1, MORF4L2, MOSMO, MOSPD2, MPDZ, MPRIP, MPZ, MPZL1, MPZL2,
MREG, MRFAP1L1, MRGBP, MRPL19, MRPL44, MRPL9, MRPS14, MRPS16, MRPS30, MRTFB, MSANTD4, MSI2, MSL1, MSL2, MSMO1, MSN, MTARC1, MTDH, MTF1, MTF2, MTFR1, MTFR1L, MTHFD2, MTMR1, MTMR10,
MTMR12, MTMR6, MTPAP, MTPN, MTSS1, MTX2, MTX3, MX2, MXI1, MXRA7, MYC, MYCBP2, MYCN, MYEF2, MYH10, MYH9, MYL12A, MYL12B, MYL6, MYO1E, MYO5A, MYO6, MYOF, MYSM1, MZT1,
N4BP1, N4BP2L2, NAA15, NAA20, NAA25, NAA30, NAAA, NAB1, NABP1, NACC2, NAGA, NALCN, NAMPT, NAP1L1, NAP1L2, NAP1L3, NAPB, NAV1, NBEA, NBR1, NCAM1, NCBP3, NCEH1, NCK1, NCKAP1,
NCOA2, NCOA3, NCOA4, NCOA7, NDC1, NDFIP1, NDFIP2, NDUFAB1, NDUFC1, NDUFS8, NEBL, NECAB1, NECAP1, NECTIN1, NEDD4, NEDD9, NEK7, NEMP1, NETO2, NEUROD1, NF1, NF2, NFAT5, NFIA, NFIB,
NFIC, NFIL3, NFKBIA, NFKBIZ, NFYA, NFYB, NGDN, NHLRC2, NIBAN2, NID1, NIN, NIPA1, NIPA2, NKIRAS1, NKRF, NKX6-1, NLGN1, NLK, NLN, NOLC1, NOTCH2, NOVA1, NPAS2, NPM1, NPTN,
NPY1R, NR2C2, NR2F2, NR3C1, NR4A2, NR4A3, NR5A2, NRAS, NRBF2, NRIP1, NRP1, NRP2, NRXN1, NSD1, NSD3, NT5DC3, NTN4, NTRK2, NUAK1, NUCKS1, NUDT21, NUDT4, NUFIP2, NUMB, NUMBL,
NUP153, NUP160, NUP50, NUP58, NUP62, NUS1, NXF1, NXPH1, NXT2, OAS2, OCIAD1, ODR4, OGA, OGFRL1, ONECUT2, OPA1, ORC4, ORMDL1, OSBP, OSBPL10, OSBPL8, OSER1, OSGIN2, OTUD1, OTUD3,
OTUD4, OTUD6B, OTULINL, OXR1, OXTR, P2RX5-TAX1BP3, PAAF1, PABPC4, PAFAH1B1, PAFAH1B2, PAK2, PALLD, PALM2AKAP2, PALS1, PALS2, PAN3, PANK1, PANK3, PAPOLA, PAPOLG, PAQR3, PARD6B, PASK, PAX6, PAXBP1,
PBDC1, PBRM1, PBX1, PBX3, PCDH8, PCF11, PCGF3, PCGF5, PCLAF, PCLO, PCMTD1, PCMTD2, PCNP, PCNX4, PCYOX1, PDAP1, PDCD10, PDCD6IP, PDCL, PDE10A, PDE1C, PDE4D, PDE5A, PDGFC, PDGFRA,
PDHA1, PDIK1L, PDK4, PDLIM5, PDPK1, PDPN, PDS5A, PDS5B, PEAK1, PECAM1, PEG10, PELI1, PEX5L, PFKFB2, PFN2, PGAP1, PGM2L1, PGRMC1, PHACTR2, PHACTR4, PHF10, PHF2, PHF20L1, PHF3, PHF6,
PHIP, PHLDA1, PHLPP1, PHLPP2, PHTF2, PI15, PI4K2B, PIAS4, PICALM, PIGK, PIGM, PIK3C2A, PIK3R1, PIK3R3, PIK3R4, PIKFYVE, PIP4K2B, PJA2, PKD1, PKIA, PKN2, PKP4, PLAG1, PLAGL2, PLCL1,
PLCL2, PLCXD3, PLEKHA3, PLEKHB2, PLEKHG1, PLIN2, PLPP3, PLSCR1, PLXNC1, PMAIP1, PMP22, PNISR, PNN, PNPLA3, PNRC1, PNRC2, POC1B, POC1B-GALNT4, PODXL, POFUT3, POGK, POGLUT3, POGZ, POLR2H, POLR2K,
POLR2M, POLR3D, POM121, POM121C, POMK, POT1, POU2F1, PPFIA1, PPIC, PPID, PPIG, PPIL4, PPM1A, PPM1B, PPM1D, PPM1L, PPP1CB, PPP1CC, PPP1R12A, PPP1R14C, PPP1R15B, PPP2R2C, PPP2R5A, PPP2R5C, PPP3CA,
PPP3R1, PPP4R2, PPP4R3B, PPP6C, PPP6R2, PPP6R3, PPT1, PRDM1, PRDM2, PRDX1, PRDX3, PREPL, PRICKLE2, PRKAA1, PRKAA2, PRKAB2, PRKACB, PRKAR1A, PRKAR2A, PRKAR2B, PRKCA, PRKCB, PRKCE, PRKD3, PRKDC,
PROSER1, PROX1, PRPF38A, PRPF38B, PRPF8, PRR12, PRR5-ARHGAP8, PRRC1, PRSS23, PRXL2C, PSD3, PSEN1, PSIP1, PSMA1, PSMA3, PSMD1, PSMD10, PTAR1, PTBP1, PTBP2, PTBP3, PTCH1, PTGES3, PTGFRN, PTGS2,
PTK2, PTMA, PTN, PTP4A1, PTPN11, PTPN12, PTPN4, PTPN9, PTPRB, PTPRE, PTPRF, PTTG1, PTTG1IP, PUM1, PUM2, PUM3, PURA, PURB, PUS3, PXDN, QKI, QSER1, R3HDM1, RAB10, RAB11A,
RAB11B, RAB11FIP1, RAB11FIP2, RAB12, RAB14, RAB18, RAB1A, RAB1B, RAB22A, RAB23, RAB27B, RAB29, RAB2A, RAB31, RAB35, RAB39A, RAB39B, RAB3B, RAB3C, RAB5B, RAB5C, RAB7A, RAB8A, RAB8B, RABGAP1,
RABGAP1L, RABGGTB, RAC1, RAD1, RAD21, RALA, RALB, RALGAPB, RANBP6, RAP1A, RAP1B, RAP1GAP2, RAP2A, RAP2B, RAP2C, RAPGEF4, RAPGEF5, RAPGEF6, RAPH1, RASA1, RASEF, RASGEF1A, RASSF5, RB1, RBBP6,
RBBP7, RBFOX1, RBFOX2, RBM12, RBM12B, RBM14, RBM22, RBM24, RBM26, RBM27, RBM28, RBM39, RBM5, RBM7, RBMS1, RBPJ, RBSN, RBX1, RCBTB1, RCN2, RDX, REEP3, REEP5, REL, RELL1,
RELN, RETREG3, REV3L, REXO1, RFC3, RFFL, RFK, RFWD3, RFX3, RFX7, RGCC, RGMB, RGS1, RGS16, RGS4, RGS5, RHBDD2, RHEB, RHOA, RHOBTB1, RHOBTB3, RHOJ, RHOT1, RHPN2, RIC1,
RICTOR, RIF1, RIMKLB, RIMOC1, RIMS3, RIPOR2, RLIM, RMI2, RMND5A, RMP64, RNF11, RNF111, RNF115, RNF138, RNF141, RNF144B, RNF145, RNF146, RNF149, RNF152, RNF19A, RNF2, RNF216, RNF217, RNF220,
RNF38, RNF40, RNF41, RNF44, RNF6, RNFT1, ROCK2, ROR1, RORA, RPAP3, RPL10, RPL15, RPL22, RPL35A, RPL37, RPL7L1, RPRD1A, RPRD1B, RPRD2, RPS16, RPS23, RPS29, RPS6KA3, RPS6KB1, RRAGB,
RRAGD, RRAS2, RREB1, RRM2, RRM2B, RRP15, RSBN1, RSF1, RSKR, RSL24D1, RSPH3, RSRP1, RTL6, RTN1, RUFY2, RUNX1, RYBP, RYK, RYR2, S100A10, S100A14, S100A16, S100PBP, SACM1L, SALL1,
SAMD8, SAMHD1, SAMSN1, SAP18, SAP30BP, SAR1A, SARAF, SART3, SASH1, SAT1, SATB1, SBDS, SBNO1, SCAF11, SCAF8, SCAMP1, SCARB2, SCG2, SCML1, SCML2, SCN2A, SCN2B, SDC2, SDE2, SDHAF4,
SEC11A, SEC14L1, SEC22C, SEC23A, SEC23B, SEC23IP, SEC24A, SECISBP2L, SEL1L, SELENOF, SELENOI, SELENOP, SEMA3C, SEMA5A, SEMA6D, SEPTIN11, SEPTIN2, SEPTIN7, SEPTIN9, SERAC1, SERBP1, SERINC1, SERP1, SERPINB9, SERPINE2,
SESN1, SESN3, SESTD1, SETD5, SETX, SEZ6L, SF3A1, SF3B1, SFPQ, SFT2D1, SFXN1, SFXN3, SGIP1, SGK1, SGK3, SGMS1, SGO1, SH2D1B, SH3BGRL2, SH3BP4, SH3GL3, SH3GLB1, SH3PXD2A, SHANK2, SHOC2,
SHROOM2, SHTN1, SIAE, SIAH1, SIK3, SIKE1, SIN3A, SIPA1L2, SIRPA, SIRT1, SIX4, SIX5, SKA2, SKIL, SKP1, SKP2, SLBP, SLC11A2, SLC12A2, SLC12A6, SLC13A3, SLC15A4, SLC16A9, SLC17A5, SLC19A2,
SLC1A2, SLC22A5, SLC23A2, SLC25A17, SLC25A24, SLC25A25, SLC25A3, SLC25A36, SLC25A4, SLC25A5, SLC26A2, SLC2A3, SLC30A1, SLC30A6, SLC30A7, SLC31A1, SLC35A1, SLC35A5, SLC35F5, SLC38A1, SLC38A2, SLC39A10, SLC39A13, SLC39A6, SLC40A1,
SLC44A1, SLC4A7, SLC5A3, SLC6A1, SLC6A17, SLC6A6, SLC6A8, SLC71A1, SLC71A2, SLC7A1, SLC7A11, SLC7A2, SLC8A1, SLF2, SLIT2, SLITRK3, SLITRK4, SLK, SLMAP, SMAD1, SMAD2, SMAD4, SMAD5, SMAD9, SMARCA1,
SMARCA2, SMARCA5, SMARCAD1, SMC2, SMC4, SMCHD1, SMCR8, SMG1, SMIM13, SMNDC1, SMOC1, SMPX, SMURF2, SNAP91, SNAPC1, SNAPIN, SNCA, SNIP1, SNRK, SNRNP27, SNRNP40, SNRPB2, SNRPC, SNRPE, SNTB2,
SNX1, SNX10, SNX13, SNX16, SNX27, SNX4, SNX5, SNX9, SOAT1, SOCS4, SOCS5, SOCS6, SOD1, SOD2, SON, SORBS1, SORBS2, SORL1, SOS2, SOWAHC, SOX11, SOX18, SOX4, SOX6, SOX9,
SP1, SP100, SPAG9, SPARCL1, SPART, SPAST, SPATA2, SPCS3, SPDL1, SPEN, SPIN1, SPINDOC, SPIRE1, SPOCK1, SPOPL, SPPL3, SPRED1, SPRED2, SPRY1, SPRY2, SPRY4, SPTBN1, SPTLC1, SPTSSA, SQLE,
SRF, SRP9, SRPK1, SRRM1, SRRM2, SRSF1, SRSF11, SRSF2, SRSF5, SRSF7, SS18, SS18L1, SSH2, SSR1, SSRP1, SSTR2, SSX2IP, ST6GALNAC3, ST8SIA2, ST8SIA3, ST8SIA4, STAG2, STARD3, STARD3NL, STARD4,
STARD7, STAU1, STAU2, STC2, STEAP1, STEAP2, STK24, STK38, STK39, STK4, STK40, STMP1, STOM, STON1, STOX2, STRN3, STRN4, STX3, STX7, STXBP5, STXBP5L, STYX, SUB1, SULF2, SUN1,
SURF4, SYF2, SYNCRIP, SYNE1, SYNGR3, SYNJ2BP, SYNPR, SYT1, SYT11, SYVN1, SZRD1, TAC1, TACC1, TACC2, TACSTD2, TADA1, TADA2B, TAF13, TAF7, TANC1, TANC2, TANGO2, TANK, TAOK1, TASOR,
TAX1BP1, TAX1BP3, TBC1D20, TBC1D2B, TBC1D5, TBC1D8, TBCCD1, TBL1XR1, TBPL1, TBR1, TCEA1, TCEAL7, TCEAL9, TCF3, TCF4, TCF7L2, TDG, TEAD1, TEDC2, TEK, TENT2, TENT5A, TEPSIN, TERF1, TES,
TET2, TET3, TEX261, TFAM, TFAP2A, TFPI, TFPI2, TFRC, TGDS, TGFBR1, TGFBR3, THBS1, THBS2, THRB, TIA1, TIMM17A, TIMM23B, TIMMDC1, TIMP2, TIMP3, TINAGL1, TJP1, TK2, TLE4, TLK1,
TLNRD1, TM2D2, TM2D3, TM4SF1, TM9SF2, TM9SF3, TMED10, TMED7, TMEM123, TMEM132B, TMEM14A, TMEM14C, TMEM161B, TMEM167A, TMEM168, TMEM170A, TMEM170B, TMEM178A, TMEM181, TMEM184B, TMEM185B, TMEM245, TMEM248, TMEM263, TMEM33,
TMEM38B, TMEM39A, TMEM41A, TMEM41B, TMEM50A, TMEM50B, TMEM59, TMEM64, TMEM65, TMEM68, TMEM87B, TMEM98, TMF1, TMOD3, TMPO, TMSB10, TMTC1, TMTC2, TMTC3, TMTC4, TMX1, TMX3, TMX4, TNC, TNFAIP2,
TNFAIP8, TNFRSF10B, TNFRSF10D, TNFRSF21, TNKS2, TNPO1, TNRC6A, TNRC6B, TNS1, TNS3, TOB1, TOB2, TOMM20, TOP1, TOR1AIP2, TP53, TP53BP2, TP53INP1, TP53INP2, TP53RK, TPD52, TPGS2, TPM1, TPM3, TPM4,
TPP1, TPRG1L, TPST1, TPTE, TRAF3, TRAK2, TRAPPC14, TRAPPC2, TRAPPC6B, TRDN, TRIAP1, TRIB1, TRIM13, TRIM2, TRIM22, TRIM23, TRIM24, TRIM25, TRIM33, TRIM4, TRIM44, TRIM5, TRIM65, TRIM8, TRIO,
TRMT11, TRPC1, TRPM7, TSC22D1, TSC22D2, TSHZ1, TSHZ3, TSNAX, TSPAN12, TSPAN13, TSPAN3, TTBK2, TTC33, TTF2, TTL, TTYH3, TUBA1A, TUBE1, TUBGCP3, TUG1, TULP4, TUT4, TWSG1, TXLNA, TXNDC5,
TXNIP, TXNL4A, TYW1, U2SURP, UBA6, UBAP2L, UBE2B, UBE2C, UBE2D1, UBE2E2, UBE2E3, UBE2G1, UBE2H, UBE2I, UBE2J1, UBE2K, UBE2N, UBE2Q2, UBE2W, UBE3A, UBE3C, UBE4A, UBL3, UBN1, UBN2,
UBQLN1, UBQLN2, UBR1, UBR3, UBR5, UBXN2B, UBXN4, UBXN7, UCHL1, UFM1, UHMK1, ULK1, ULK2, UNC13A, UQCRC2, USF3, USP1, USP12, USP14, USP22, USP24, USP25, USP31, USP33, USP34,
USP36, USP39, USP42, USP46, UTP14C, UTP20, UTRN, UTY, VAMP1, VANGL1, VAPA, VASH2, VBP1, VCAN, VCL, VCPIP1, VDAC1, VEGFA, VEZF1, VEZT, VLDLR, VMA21, VOPP1, VPS13A, VPS13B,
VPS29, VPS33A, VPS36, VPS37A, VPS50, WAC, WASF3, WASL, WDFY1, WDFY3, WDR26, WDR35, WDR36, WDR37, WDR44, WDR47, WDR7, WDR82, WEE1, WIPF1, WNK1, WNT5A, WNT5B, WRN, WSB1,
WSB2, WTAP, WWC2, WWC3, WWTR1, XIAP, XPO1, XPO7, XRCC5, XRN1, XXYLT1, YAP1, YEATS4, YIPF4, YIPF5, YOD1, YPEL5, YTHDF3, YWHAB, YWHAG, YWHAQ, YY1, ZBED6, ZBTB10, ZBTB18,
ZBTB20, ZBTB24, ZBTB34, ZBTB38, ZBTB39, ZBTB4, ZBTB41, ZBTB43, ZBTB44, ZBTB5, ZBTB6, ZC3H11A, ZC3H12C, ZC3H4, ZC3H6, ZC3H7A, ZC3H7B, ZC3HAV1, ZCCHC14, ZCCHC17, ZCCHC2, ZCCHC24, ZDBF2, ZDHHC13, ZDHHC2,
ZDHHC20, ZDHHC21, ZDHHC23, ZEB1, ZFAND5, ZFHX3, ZFHX4, ZFP36, ZFP36L2, ZFPM2, ZFX, ZFYVE16, ZFYVE21, ZIC5, ZKSCAN1, ZKSCAN8, ZMAT3, ZMIZ1, ZMYM2, ZMYM3, ZMYND11, ZMYND8, ZNF106, ZNF107, ZNF12,
ZNF134, ZNF148, ZNF175, ZNF200, ZNF207, ZNF217, ZNF236, ZNF24, ZNF248, ZNF25, ZNF254, ZNF264, ZNF266, ZNF273, ZNF28, ZNF280C, ZNF280D, ZNF281, ZNF286A, ZNF292, ZNF318, ZNF333, ZNF428, ZNF430, ZNF451,
ZNF460, ZNF503, ZNF506, ZNF518A, ZNF518B, ZNF521, ZNF529, ZNF566, ZNF595, ZNF608, ZNF609, ZNF616, ZNF623, ZNF644, ZNF652, ZNF664, ZNF680, ZNF681, ZNF697, ZNF706, ZNF711, ZNF714, ZNF738, ZNF74, ZNF770,
ZNF791, ZNF800, ZNF805, ZNF823, ZNF827, ZNF84, ZNF91, ZNHIT6, ZNRF2, ZSWIM4

microRNA: hsa-miR-381-3p
